# leukodystrophy and cerebellar atrophy

Organism: Caenorhabditis elegans
Source: Alliance of Genome Resources disease annotations
Evidence codes: IEA electronic annotation

A leukodystrophy characterized by neurodevelopmental defects, leukodystrophy, and cerebellar atrophy that has material basis in homozygous or compound heterozygous mutation in the LSM7 gene on chromosome 19p13.

Associated genes (1):
- lsm-7 (U6 snRNA-associated Sm-like protein LSm7): implicated via orthology, IEA based on LSM7 (Hsa)

Identifier: DOID:0070800
Synonyms: LDCA
Parent terms: is a autosomal recessive disease; is a leukodystrophy; is a cerebellar disease; is a Neurodevelopmental Disorders
